Transcription factor: ZNF444 (zinc finger protein 444)
Species: Homo sapiens
Database: ChEA3 tissue library, circulatory
Content: genes co-expressed with the factor in samples of this tissue

Co-expressed genes (300):
CTXN1, TEPSIN, MYPOP, MMP25, GNB3, SCNN1D, SAXO4, CEL, ENGASE, DUSP8P5, SPPL2B, FAM167B, GPAA1P1, MAP2K7, MED25, ZDHHC8, NLGN2, SGSH, RNF208, MINK1, VPS9D1, SLC26A11, BICRA, ZGLP1, CBARP,
TMEM94, SH2B1, HOXB5, CLEC4GP1, RP11-274B21.3, PCSK4, CLDN15, FAM171A2, TMEM240, ZNF579, LRFN3, CCDC154, CAMTA2, HOXB8, FAM3D, HSD17B1P1, ANKRD13B, ZDHHC1, RP11-793H13.10, TSPEAR, ABCG4, DLG4, HDAC10, ANO8, PLXNB3,
AC018755.16, RP11-34P13.16, GDPD3, RP11-599B13.6, CC2D1A, ZBTB45, ZNF580, TNFRSF25, RP13-104F24.3, SAP25, NPDC1, CTD-2135J3.4, RP11-302M6.4, AC129492.1, SLC4A11, EXD3, PCGF2, SLC33A2, GRN, OSBPL7, F8A2, CHAD, SAMD10, TCF15, CTA-963H5.5,
ZNF524, TRIM46, C19orf81, ACBD4, PIGQ, TBKBP1, ZMIZ2, TBC1D3D, SEMA4G, DUX4L50, ALOX12, SLC25A42, INCA1, RP11-34P13.15, TNK2, RAI1, KAT2A, ZNF775, PIGZ, GPR173, NYAP1, RP11-274B21.4, GGA3, IGSF23, MED15,
SLC16A13, TMEM259, HSD17B1, TMEM175, NCKAP5L, CMTM1, ADAMTS13, GAA, ZNF865, LRRC75B, RHPN1, HCFC1R1, DNAJC4, COL27A1, SLC9A5, GGT1, CCDC188, TRPV4, ZNF513, MICALL2, FBXW9, ACSF2, LOC440461, C11orf91, KIF28P,
MADCAM1, TSNAXIP1, ZNF575, NACAD, DTX2P1, AC112497.1, IDUA, CCDC159, ZNF692, LENG8, UCN, LMTK3, RGS11, BCORL1, TNFSF12, FBRSL1, SPHK2, TBC1D3, MGAT5B, CERS1, MEF2B, ACAP3, TACSTD2, SPACDR, TRIM74,
HCG4P3, RP11-290H9.2, LRCH4, PHOSPHO1, TBC1D17, TSC22D4, FOXO6, MIR1199, LCAT, SH3GL1P3, MAP3K10, FOXA1, EFNA4, SULF2, TPBGL, FKRP, TMEM150A, HOXB6, PLD3, CDK2AP2P2, MST1, RFNG, SAMD14, IL32, CHST14,
FBXL9P, TMEM184B, LTB4R2, BBC3, CASKIN2, CARD9, TOR4A, CDH24, FHIP2B, GGN, INF2, HSD11B1L, OR10AC1, RP11-100G15.7, FAM53A, D2HGDH, BORCS6, SLC45A1, GIGYF1, RP11-565P22.6, ZNF219, RARA, FAAP100, APLN, CCDC106,
EVI5L, SGSM2, ABHD8, RP11-5A19.5, RP11-178C3.8, SLC12A9, ZNF358, PLXND1, HEXD, TMCC2, GLI4, PPP1R37, RP4-669L17.8, TUBG2, MOSPD3, KRTAP5-2, SIN3B, EPN1, SCAMP4, APBA3, CYSRT1, TMUB2, HBQ1, EPOR, POLL,
TTC36, CLSTN3, CLCN7, DNAJC30, GDF1, CCDC183, ABCA7, DXO, KLHDC9, HES7, ZNF771, THAP8, TRBJ2-7, PHC1P1, AC003682.17, C17orf67, GPAA1P2, TMEM86B, CEACAM19, SUMO2P17, ATAT1, ENTREP3, DNASE1L2, NPIPB11, BRICD5,
FRS3, PGLS, SLC25A35, SLC43A2, HOXB3, CPT1C, CACNB1, IQSEC3P1, CCDC61, HDAC7, BAX, VPS37D, PVRIG2P, RAPGEFL1, NAA60, ARRDC1, SRC, MBD6, KRT19, RP11-540D14.8, RP11-460N20.3, SNRNP70, PLPPR3, WIZ, URAHP,
ASIC3, TULP2, PEX11G, ENG, OPRL1, AC004754.3, RNF44, NAT14, COL11A2, GNRHR2P1, MEN1, CFAP184, PLCD3, KRTAP5-1, HSD17B14, LMTK1, LCN6, SPATA20, ZNF837, KIFC2, UBALD1, RHBDF2, ZNF428, RP11-54F2.1, MARK4
